Organism: Homo sapiens
Source: MSigDB 2026.2.Hs, GO biological process

Members (27):
- ACOD1 (aconitate decarboxylase 1)
- AIM2 (absent in melanoma 2)
- CALM1 (calmodulin 1)
- CAMK2A (calcium/calmodulin dependent protein kinase II alpha)
- CAPN2 (calpain 2)
- CDC34 (cell division cycle 34, ubiquitin conjugating enzyme)
- HCN1 (hyperpolarization activated cyclic nucleotide gated potassium channel 1)
- HTRA2 (HtrA serine peptidase 2)
- IFI16 (interferon gamma inducible protein 16)
- IFITM2 (interferon induced transmembrane protein 2)
- IFNAR1 (interferon alpha and beta receptor subunit 1)
- IFNAR2 (interferon alpha and beta receptor subunit 2)
- IFNB1 (interferon beta 1)
- IRF1 (interferon regulatory factor 1)
- IRGM (immunity related GTPase M)
- MAVS (mitochondrial antiviral signaling protein)
- MNDA (myeloid cell nuclear differentiation antigen)
- NDUFA13 (NADH:ubiquinone oxidoreductase subunit A13)
- OAS1 (2'-5'-oligoadenylate synthetase 1)
- PNPT1 (polyribonucleotide nucleotidyltransferase 1)
- PYDC5 (pyrin domain containing 5)
- PYHIN1 (pyrin and HIN domain family member 1)
- STAT1 (signal transducer and activator of transcription 1)
- TRAF3IP3 (TRAF3 interacting protein 3)
- TRIM6 (tripartite motif containing 6)
- UBE2G2 (ubiquitin conjugating enzyme E2 G2)
- UBE2K (ubiquitin conjugating enzyme E2 K)

Gene set: GOBP_CELLULAR_RESPONSE_TO_INTERFERON_BETA
cellular response to interferon-beta
Exact source: GO:0035458
